Organism: Mus musculus
Source: SMPDB, Enrichment Map gene sets
Note: members projected from human orthologs

Genes (11):
Abcd1, Abcd2, Acsl1, Aldh2, Cpt2, Crat, Hacl1, Pex13, Pex14, Phyh, Slc25a20

Pathway: Oxidation of Branched-Chain Fatty Acids
Identifier: SMP0000030
